DCT (Homo sapiens): relations recorded in curated interaction databases

DCT interacts with ABCB6 (IntAct/BioGRID) [PMID 28514442]; ALG11 (BioGRID) [PMID 33961781]; CANX (IntAct/BioGRID) [PMID 28514442, 33961781]; DNAJC16 (BioGRID) [PMID 33961781]; DPP9 (IntAct/BioGRID) [PMID 28514442, 33961781]; EDEM2 (IntAct/BioGRID) [PMID 28514442, 33961781]; ENTPD2 (BioGRID) [PMID 33961781]; HYAL2 (BioGRID) [PMID 33961781]; ITM2B (BioGRID) [PMID 33961781]; LGR4 (IntAct/BioGRID) [PMID 28514442]; LMF1 (BioGRID) [PMID 33961781]; PLP1 (IntAct/BioGRID) [PMID 32296183]; PLXNA4 (IntAct/BioGRID) [PMID 28514442, 33961781]; PRKAA2 (BioGRID) [PMID 31900314]; PRKAB1 (BioGRID) [PMID 31900314]; SEMA4C (BioGRID) [PMID 33961781]; SGCB (BioGRID) [PMID 33961781]; TMEM30A (BioGRID) [PMID 33961781]; TXNDC11 (IntAct/BioGRID) [PMID 28514442, 33961781]; TYR (HPRD) [PMID 8040609]; TYRP1 (HPRD) [PMID 8040609]; VCL (BIND) [PMID 15163412].